hydroxyisourate hydrolase activity
Bos taurus, Gene Ontology annotations

Catalysis of the reaction: 5-hydroxyisourate + H2O = 5-hydroxy-2-oxo-4-ureido-2,5-dihydro-1H-imidazole-5-carboxylate + H+.

Identifier: GO:0033971
Parent terms: is a hydrolase activity, acting on carbon-nitrogen (but not peptide) bonds, in cyclic amides
Aspect: molecular function
Evidence codes: IEA electronic annotation

Genes annotated directly (1):
- URAH (urate (hydroxyiso-) hydrolase): enables, IEA
